# Lung v1-L1-Capillary Aerocyte

Organism: Homo sapiens
Source: Enrichr library Azimuth 2023
Set type: marker genes of a cell type
Resource: https://azimuth.hubmapconsortium.org/

Genes (9):
- SOSTDC1 (sclerostin domain containing 1)
- CLDN5 (claudin 5)
- STXBP6 (syntaxin binding protein 6)
- TBX2 (T-box transcription factor 2)
- CYP3A5 (cytochrome P450 family 3 subfamily A member 5)
- EDNRB (endothelin receptor type B)
- APP (amyloid beta precursor protein)
- ESAM (endothelial cell adhesion molecule)
- EMCN (endomucin)
